Organism: Mus musculus
Source: Mouse Genome Informatics, Mammalian Phenotype annotations of single-gene genotypes

Genes whose perturbation gives this phenotype (3):
- Aff4 (AF4/FMR2 family, member 4): Aff4<tm1Nosa>/Aff4<tm1Nosa> PMID:16024815
- hpc (hyperspiny Purkinje cell): hpc/hpc PMID:6841964
- Ube2q1 (ubiquitin-conjugating enzyme E2Q family member 1): Ube2q1<tm1Grz>/Ube2q1<tm1Grz> PMID:23108111

Further genes annotated to more specific terms (26):
Adcyap1 Arid5b Braf Csf1 Cyp19a1 Ddo Esr1 Grin1 Irs2 Kiss1r Krt71 Lepr Lin28a Mirc33 Nhlh2 Nkx3-1 Nos1 Npepps Prlr Safb Slc12a2 Sp4 Sptbn4 Strbp Tle5
Trp73

Phenotype: abnormal mating frequency
increased, reduced or absent attempt of sexual behavioral contact between an initiating organism and a receptive partner
Identifier: MP:0001377
Synonyms: abnormal coitus frequency
Parent terms: is a abnormal sexual interaction
Child terms with annotated genes: increased mating frequency (2); decreased mating frequency (25)
